Organism: Homo sapiens
Source: Harmonizome dataset Klijn et al., Nat. Biotechnol., 2015 Cell Line Gene Expression Profiles
Set type: cell line
Association: gene-cell line associations by differential expression of gene across cell lines
Measurement: gene expression by RNA-seq

High expression (1021):
ADARB1, KIF18A, METTL15, EEIG2, RNF24, ATP11C, FLYWCH2, MCMBP, SMOX, RNF169, PHLPP2, SFXN4, EID1, AP2A1, NFAT5, BDNF, CDC25B, GLRX, TBL1X, PRKX, BDNF-AS, SOCS5, RBM3, SEC23IP, XRRA1,
SECTM1, TUBGCP2, ITGA1, SSR4P1, POLD3, PAPSS2, PIGW, PITRM1, GNE, EPAS1, DNAJC24, ADCY3, FANCB, ZGLP1, NCOA7, CEP152, PRDX3, SLC39A8, MBOAT7, LIN7C, C1GALT1C1, FBN1, RCN1, PCGF6, ATP6AP2,
PITRM1-AS1, COMMD9, ZNF674-AS1, COASY, PDE8B, PCYOX1, CROT, S100A4, STXBP3, ACER3, CGREF1, HERC3, FBXO3, BSG, TEX2, ATAD1, DOCK1, RBBP9, TYSND1, GLRX3, PON2, ARAF, TENT5A, PAOX, TCTN3,
ERCC6, ARRDC3, PRDX4, IRF3, SYNJ1, RBL1, BCLAF3, TGFBR3, NEK7, TRABD2A, NEU3, KRABD4, TRAF6, SNORA70, GPER1, SLC10A3, SHLD2, CD14, SLCO4A1, OGFRL1, TEX261, DMAC2, AAMDC, SYTL4, EXT2,
PDHX, ACADSB, P3H4, NOL4L, BTBD3, BLTP3B, APIP, ADCY9, MTG1, PGBD3, CMC2, CWF19L1, RSF1, ANKRD50, L2HGDH, COPS2, ZFTRAF1, PGP, RUFY2, HSD3B7, PKN1, LOC645405, NSMCE4A, MOCOS, SLX9,
CHUK, GRAMD1B, EXOC3-AS1, AQP6, HSD17B12, NFU1, TMEM120A, PDPR, IDE, MIR4691, PRR5L, EID2B, FGFBP3, ABRAXAS2, EID2, WDR97, ATP1B1, COQ9, THAP12, RECQL4, FJX1, CARHSP1, HK1, EMSY, UBE2G2,
ELP4, SLCO4A1-AS1, SLC35C1, FAM204A, DONSON, QSER1, NUCB1, HAGHL, PELO, TEDC2, ACBD4, GJD3, SPACA6, SMIM11, MMD, CAPRIN1, RNF166, ARRB1, TSC22D4, ARHGAP4, SNX8, DPY19L3, BRAT1, AP4E1, SPRN,
WDR11, CD59, NHLRC2, EXOSC6, RAB42, TECR, DMXL2, RARRES1, CLPTM1, RAB11FIP2, INTS4, LINC00987, ZNF41, PTPRJ, DIP2A, LRRC45, DYNC1LI2, LOC100506634, KIFC2, OSBP2, WDR62, NUDT19, GALK2, ARMH3, NXT2,
CLDND2, SLF1, CD68, APMAP, TMX4, TIAL1, GHITM, CNEP1R1, DSN1, MCM8, SGK1, SECISBP2L, TRIM44, OTUD1, SGMS1, WIZ, URB1, UBL4A, NR2C1, ATP5PB, NME7, CENPN, LRRC14, IRAK1, HELLS,
PPP2R1A, BORCS7-ASMT, TCEAL1, TLE6, MRM2, RAPGEF2, JRK, BAIAP3, SNORD15A, CASC2, MINPP1, ALDH3B1, ECHS1, LOC100287290, TNKS2, FOXH1, FKBP10, PKMYT1, VTI1A, MAP3K5, MADD, BLOC1S3, PSMG1, LINC00235, SPATA20,
PDE3B, PHAF1, ZNF696, SLC39A6, DHRS11, PHLDB3, CYB5B, GNG4, CDKL5, ARL2BP, BTRC, SLF2, KIFBP, VPS26A, OBSL1, MECP2, WFIKKN1, UVRAG, DUBR, GDAP2, NR1H3, DLD, WDFY2, BRICD5, PTEN,
ALG8, MAP3K3, SLC25A3, SNHG19, MBTPS2, MT-TM, AGPAT3, DGKE, PARD6A, COX11, TEPSIN, SNORD15B, CLNS1A, PDPK1, JMJD8, MCM6, KIF20B, BORCS7, MLKL, FHOD1, MIR4653, PLCB1, CHST7, NUP160, CPNE2,
OSGIN2, ANTXR1, LOC390937, ICA1L, LRP3, UROS, STRADB, DNAJC27, FGF2, AHI1, AKR1B1, DCXR, SHROOM1, DNASE1L2, PHKB, ADCY7, PRR12, AMDHD1, CREM, PPME1, AGFG2, STK32C, DECR1, LRRC24, USP8,
MOSPD2, IMMP1L, MAP3K15, SDHAF1, HDAC4, PCGF5, KMT2B, PRMT7, STAT5B, TSEN34, SPATA9, MIR1915HG, HAUS7, UBR3, BRCA1, SIRT7, MMGT1, ENKD1, KRT10-AS1, CDC6, SLC4A11, TXNDC15, NDUFC2, ABHD14A-ACY1, EIF3B,
VPS4A, PYROXD2, ZNF514, PTPRE, GBF1, L1CAM, SYNPO, ELP2, CENPO, NHS, FAM234A, ACSL4, GSDMD, KIFC3, CLCC1, MPP3, CCDC78, AVPI1, ZNF580, MFF, LOC100294341, CHAF1B, HCN2, AS3MT, ARL17A,
ACY1, DENND10, ANKRD16, PPP6R3, NUDT6, AFAP1, SNHG9, PDE8A, ATP6V1C2, KLHL13, SLC9A5, NOTUM, WNT2B, ZNF573, ZBTB20, HECTD2, COL12A1, AKTIP, HERC4, RBBP7, RTTN, PISD, MRPS6, SPDYE1, BRCC3,
ITFG1, CD55, MRAP, VSIR, SHC4, G6PD, DANCR, LOC100506014, SNTB2, PAQR5, SLC20A1, CEBPD, EME1, PPP3CB, BPNT2, ZNF623, FN3K, MIR3936HG, GCOM1, PTOV1, BCL2L12, CTSZ, RELT, C19orf44, SNORD98,
CPLANE1, NAT10, PDIA6, LDLRAD3, FXYD5, NPAS2, RNFT1, MIR639, DCLRE1A, LAGE3, DUT, TPCN2, ACD, FAM86B3P, PHF20L1, MT-CO1, C19orf12, MAGT1, DBF4B, MRPS16, PAPPA, FBXL6, CDK17, ISOC2, ABI3BP,
SLC38A2, NANP, LHB, HTATSF1, C2CD2, AP1M1, LOC283922, CCNY, TRPM7, DENND10P1, RGS9BP, CES3, KTN1, SLC19A1, SPCS2, LMAN2, MED25, RAB8A, STX4, USP35, SNORD23, THEM6, GNG13, GOSR2, ECD,
ACHE, PRADC1, NAPEPLD, CACUL1, ATMIN, PLEKHG4, GPCPD1, ACO1, JADE3, HIC1, CCDC102B, NTN4, BRME1, LOC100505951, EPN1, MCM3AP, MRPL28, HIF1A, PPP5C, C2CD3, MT-TD, CNFN, SNORD1A, C1QTNF6, SLC44A1,
ADGRG6, IKBIP, LOC100128653, TMEM167B, SLC9A6, ASCC1, NDUFC2-KCTD14, SLC7A2, CFL1P1, SETD4, GGH, P4HB, SRPK3, ZNF182, BCAP31, ETHE1, ELOVL6, VMA21, AGFG1, SOCS6, MIR647, GAREM2, LINC01560, LRRC74BNL, VAMP5,
RNASET2, NHERF2, SMIM7, FAM53A, TRAPPC10, SNORA10, TSR3, PLEKHA3, PDHA1, LOC100132240, STRA13, CUTC, PELI2, FKBP7, HIF1A-AS2, RASSF8, VSIG10L, SLC16A6, ANXA11, PDE4D, DTWD1, MCTS1, MT-TL1, LOC399815, GATA2,
ADGRE5, NR1H2, ZNF614, SAMHD1, ARHGAP18, NAGLU, AP4S1, SRCIN1, ENDOV, LINC00482, FBXW4, LSM4, ATE1, NUDT1, TMEM230, CALHM2, ABTB2, GREB1L, EPB41L4A, SLC16A4, ENGASE, VPS16, PIGK, FBXO31, SHOC2,
MIR4749, CEMIP, OCLM, HIBCH, POP4, CNTNAP1, FBXL16, MESP1, ANO7, UQCRFS1, CD320, SIRT1, RFNG, ANO8, NSF, PUDP, CCNQ, MAVS, ASPSCR1, SMC3, ZNF488, TMBIM4, UGGT1, DNAJA3, PIGH,
SLC35B1, MAP3K14-AS1, GNPTG, SLC25A27, NDUFS8, COPZ2, DNMBP-AS1, TSC2, LIG1, HIPK3, DAP, GALK1, SIK1, SKAP2, ATP1B3, SLC35E1, SNORA5B, GAN, FAM32A, PHKG2, YTHDC2, TMOD3, CD44, FKRP, RGS11,
NADK2, LIMCH1, STXBP4, SNORA26, FTSJ1, ARL14EP, RAB31, PPP1R3F, HCCS, OAT, COG8, ABCA3, PDE4B, HYCC2, KLHL11, PLP2, CENPT, SDCBP, ITGA2B, DHX29, SKA2, SLC34A3, RMDN2, CATSPERQ, R3HDM4,
TASOR2, SMC1B, ARHGAP27P1, GRN, FAM117B, WDR90, CD2BP2, FAAHP1, PIK3R2, PSME3, AMPD2, CYB561, TMED10P1, LONP2, POLE2, ATP6AP1, TMC2, DNAH7, YJEFN3, CCDC57, PRXL2A, LCAT, BRD4, KCNH4, CCNO,
NPR1, PTGES, PBX1, PRKAA1, ABHD17B, NDUFB11, MUSTN1, DYNLL2, SLC25A24, IFI30, DNMBP, JPH3, MIR1254-1, INPP5F, MAPK6, RPL10, KDELR1, BTAF1, IMPA1, CTAGE7P, CERS1, SPCS2P4, NUP62, PHKA2, NUP93,
VRK3, ARL4A, NT5C, RPE, DNAJC15, KAZALD1, PPP1R16A, OTULIN, C20orf204, CRCP, RAD1, TIMM23B, E2F1, NABP1, LOC100287042, FAM241A, NEDD1, TCIRG1, BABAM1, TK1, SHCBP1, GAS6-AS1, AQP11, URI1, MYO19,
MVB12A, ARHGAP35, LOC646719, PTGS1, CASD1, COMTD1, SLC9A3-OT1, EMC10, CCDC150, TMEM158, MARVELD1, SH3KBP1, AGAP11, NDUFS4, POLD1, AIFM1, AMMECR1, PURB, CSTF3, VBP1, JOSD2, LUC7L, RGS5, GOLGA2P5, LGR4,
SUFU, JMJD1C-AS1, MEIS3, ZNF511, BUB3, NBR1, MT-TQ, SOX7, CILP2, SLC35G1, MYDGF, LOC100288152, STYX, SMAD2, BST1, AKAP8, RNF224, TMEM50B, TIMP1, PARGP1, RNF208, IGFALS, LNPK, EOLA2, DHRS7,
EXOSC1, SDHAP3, PABIR2, PCNT, ZNF546, SNORD17, TREX2, GJC2, R3HCC1L, RHOT2, CCDC22, LOC100506257, TEAD1, RPGRIP1L, TBX1, COL4A4, SCRN3, EEF1D, MTMR12, COLGALT1, GK, DHRS4-AS1, ZNF319, MT-TI, CFAP119,
STUB1, MIR1914, MED26, PIN1, CFD, DHX32, CCSER2, TMEM52, NOL3, SLC30A3, PDK2, PROX2, HYAL1, SUV39H1, CASKIN2, PPIA, SLC16A3, SLC5A3, DPY19L2P2, MIR3176, UBE2D1, CHLSN, GYS1, DERL3, OGFOD1,
DNASE1L1, MT-TV, KANK3, UBA1, GRIPAP1, CMC4, STPG3-AS1, NDRG3, KSR1, TTC13, PTOV1-AS1, HIF1AN, SYNM, WIPF2, KIF7, ZNRF2P1, USB1, SLC6A8, SLFNL1, NUP35, RPL28, LOC100506127, ADAMTSL4, EGFL7, MCFD2,
BCCIP, MEPCE, GFOD2, STPG3, DDX39A, LMF1, BZW1, PTPMT1, POLM, MTCP1, INE1, KCNIP2, IAH1, ZMIZ2, GYG2, TMEM214, ABHD14B, DENND1B, RNF213, SLC16A14, HIPK1, SAMD10, CACNA1I, CDC42EP4, FMNL1,
ANKAR, WDR88, LY6E, POLRMT, COX20, LOC100505716, RSAD1, SAR1A, KIF3B, C16orf95, GABPB1-AS1, BCO2, APAF1, RAB11FIP3, CHTF18, SPPL2A, LOC728024, MRPL21, ZFX, ZNF841, WHAMMP3, DDX19A, CYP2S1, ERGIC3, GDPD5,
TBC1D24, EEF2KMT, SLC7A6OS, ZNF333, GSPT1, GLG1, NEAT1, SNORA53, NME4, CAPN15, LYSMD3, ARHGAP21, CARD6, LOC100128908, WAPL, GON7, ERVK13-1, SNHG10, KCNIP2-AS1, MORF4L2-AS1, YY2, LINC00999, COQ6, CAMK2G, ZNF302,
KHK, CPEB2, DDX60L, FLJ42351, AKT1S1, FAM177A1, GSTO2, USP37, MKI67, FADD, TRAK2, FCGRT, COG4, RPP30, FCSK, NR3C1, IFITM2, METRN, CIAO3, SLC7A11-AS1, NBEA, PSMA5, PSMC3IP, THAP11, PHKA2-AS1,
XTBD1, HADHB, LYSMD4, ZC3H18, SSBP4, CNNM3-DT, ATG2B, RUSC1, EFR3B, MSS51, MIR4720, QPCTL, MTSS2, GUSB, DUSP6, FUCA2, PPP1R12C, STK36, SLC7A11, DNMT1, DRAM1, FRMD3, NAE1, FLJ37201, LOC100130746,
ALG1, NAGA, WNT3, PANK2, AGAP5, AIDA, PLCD3, CHERP, IL10RB, ABHD16B, MIR1229, LOC440434, FAM199X, TSKU, ITSN1, SLC7A6, SNORD87, RNF207, PQBP1, SERPINB9, SELENOM, FOXRED2, MAP3K14, PPRC1, LINC00324,
LRRCC1, TRIM56, CRAMP1, POFUT4, HYCC1, S100A5, EXOC6, NME3, GNL3L, C6orf136, CUEDC2, ACP2, ZFP41, GDF1, RSPO1, ANTKMT, MKKS, BCAR3, PLXNB3, GRIN3B, HOXA3

Low expression (570):
RNF7, CATSPER2, DNAJC3, CALCOCO1, STIM2, ATF3, CAPNS1, DGLUCY, ZNF317, LOC100129148, CDKN1B, CTR9, CMYA5, OXTR, DRC12, RPS6KA5, ZDHHC12, HDAC5, ZER1, LCA5, ERCC5, ORMDL2, GTF2H4, ARL15, TBL1XR1,
SF3B2, DNAJC14, YJU2, ZFPL1, SOX4, ATP6V1F, C1QTNF3, ASB14, PPP4C, SMARCA5, BRD2, IQCK, COQ7, LUC7L2, CAPN3, RFXANK, USP13, VGLL4, APOLD1, ZSCAN5A, PEMT, RAP2A, SPATA17, SRF, LSM7,
SNN, LOC100507462, APPL1, NDUFB4, LRRIQ3, MARS1, NDUFA11, MKRN1, MAML3, MINAR1, PFDN6, DRC9, HMGCR, BTBD9, CFAP53, H2BC11, MIR4667, LOC100507395, NFKBIL1, OAZ2, CD83, SIRT4, GPATCH2, FHAD1, CTSO,
FAM120B, ATP6V1G2-DDX39B, SH3BGRL2, RNF5P1, DDX39B, HECA, AKIRIN2, TJP2, SEMA6A, ZFAND5, MYOM1, YTHDC1, ABAT, ZNF675, VPS39, BORCS8-MEF2B, SRSF9, ALPK3, RASD1, KAZN, TBCA, TMCC1, IMMP2L, CASTOR3P, RAB35,
SAP18, ZNF20, TARBP2, TMTC2, ZNF516, INTS3, GLTP, INSIG1, PDZK1, WEE1, STX5, ZNF563, CDK4, NEDD4L, FAM86HP, RNF181, TSC22D2, IRF2BP2, CCS, EAF1, HOMER1, TBC1D22B, UBE2R2, OTUB2, UNC79,
ING1, GAB1, ZNF625-ZNF20, TEN1, ARHGEF7, METTL25, MACROD2, LOC100507346, PER1, HILPDA, WDR38, NR2C2AP, ZNF184, ZNF595, ZNF699, HMGCL, H2BC4, DNM2, BIVM-ERCC5, DAXX, SIRT6, POP5, TUBGCP3, SENP2, EIF1AD,
ZNF189, SNIP1, HESX1, SENP8, ANP32AP1, ARHGAP42, TMEM53, MBNL2, GTPBP8, BMI1, UTP25, ST6GAL1, IPO8, MAP3K7, LSG1, KNOP1, CDK5, CHMP5, BNIP3L, YWHAZ, MED18, FAM135A, TRIP4, ZNF695, OSTF1,
TTF1, PAM, GTF2F1, RABL3, DPM2, FEM1A, TFR2, MAD2L1BP, TBC1D22A, ZSCAN5B, ZNF322, CHMP1A, BORCS8, TMEM161B-DT, ZDHHC23, STAG3, MROH7-TTC4, CENPU, TMEM217, RPP38, TRIM32, PGM5P2, MRPL47, DDX49, RTCA,
IL16, NMRK1, EXOC1, ARHGAP17, PIAS3, TMEM51-AS1, C19orf38, NDUFAF3, LYPLA2, USP2-AS1, RNF144B, TTC9C, ERLIN2, INTU, ANKRD10, ZNF740, PDE6D, WBP11P1, RITA1, ATP6AP1L, RTKN2, KLHL9, DHDDS, HOMEZ, TTC4,
LACTB, GOPC, SNRPC, NACA4P, BANF1, RNF220, SLC37A3, TRIQK, ALAD, C1QL3, KATNIP, INSR, SMURF1, PTCH1, LOC730257, ABCF1, HK2, DHX57, B3GNT2, RABL2A, STAR, ABITRAM, MEA1, PPP1R12A, RPL23P8,
SDHAF2, PABPC3, SLC7A1, TLCD4-RWDD3, TMEM225B, YTHDF2, NFATC2, GABARAPL1, NBDY, ALKBH4, EIF1B, ACVR1C, KPNA1, SPATA31H1, GNG5, SLC38A7, H2BC12, NCK2, SURF6, KDM4A-AS1, YWHAH, SNUPN, SLC2A13, CDC26, KCTD10,
RADX, DRG2, ZNF14, MBOAT1, STYK1, IVD, SREBF2, ZNF708, C1orf198, BBS9, MSI1, MIR570HG, GLIDR, TEX10, ATXN7L3B, DYNLL1, AKIRIN1, AGTPBP1, FDXACB1, MYORG, NELFE, PRH1, RAD23B, KDM4D, PANX1,
FOXN3, PPM1L, ARL6IP1, ZNF254, TRIM34, SRP14-DT, UBAC2, CCNL1, KTI12, SETMAR, SYNE2, SLC22A1, STK11, ZNF79, FMN1, MYO1G, ARHGEF26, ZNF426, TESK2, ABRACL, GPRC5B, CMAS, SYNE1, MPI, TBC1D7,
RSRC2, STK26, ANK2, POLR2A, PLCL2, ENO4, DNAJC28, TAPBPL, EXPH5, KCNAB1, PCGF1, PYGM, SLC10A7, NDUFS5, ZNF670-ZNF695, SLC35E2B, EPS8L1, LOC100506606, GOLGA7B, CDC5L, PHF12, STARD5, COX7A2, SPAG5-AS1, TPRG1L,
ZSCAN30, MEN1, SPICE1, GDF9, NAXD, EXOC4, USP47, COX17, CFAP43, PITPNC1, ARID3B, SMPDL3B, RAP2B, ANK3, CNOT4, GPBP1L1, VILL, UBAC2-AS1, FPGS, LINC03040, CCDC87, NCDN, SGTA, CAP1, VASH2,
ATF7, ZFYVE1, STAP2, MTAP, PHACTR1, GPR180, TMEM234, MOB2, PEF1, TFDP1, CUL7, RLF, CNTROB, SPINDOC, TSGA10, AP3S1, DRC10, CDR2, MRPL17, RMP64, PAGR1, LZTFL1, ATXN2L, PNRC2, NFIL3,
UTP3, AIG1, SSBP1, LIG4, ABT1, MYH15, CD27, ADAM32, SUGP1, ARF5, UBE2N, DIMT1, LOC285819, FAM222B, GASK1B, NEDD9, LOC389831, DVL2, RBM19, SHISAL2B, ATG101, MFAP1, ZFAT, SETD5, SLC7A5P1,
MYO1H, IPO5, RND1, SCAMP2, FOXO3, MEF2A, TRUB2, LOC399900, SGPP2, AARS2, WBP2, FRRS1, PPP1R15A, TM9SF2, FDFT1, FGD4, LYRM2, CPPED1, CHCHD6, GAL3ST4, C1orf54, GANC, RTCA-AS1, RIPOR3, CERS6,
ATP5PF, PDGFC, PALB2, TSLIG1, TFIP11, ZNF703, PIGG, EXOC2, TNPO3, WWC1, CLYBL, RNF2, PRH1-PRR4, TMEM182, YEATS2, CARS2, ACYP2, COX7C, RABL2B, MMAB, CCDC90B, CREB5, SELENOH, DCUN1D2, CRYZ,
IPO5P1, MED27, OCLN, TRMT10A, CNN1, CDK9, ANKRD13C-DT, LOC100129034, METTL9, TMEM223, TPP2, ELP1, CLP1, FUT8, ABHD13, RNF125, TOMM6, H2AC7, RXRB, SCG5, ATG2A, GATC, MBD4, ARAP2, TSPAN5,
VMA12, ZNF26, PDE5A, PPM1E, SLC25A36, NDUFA12, FMO5, INPP4B, GTPBP2, ZNF830, PARP8, TESK1, SLC35A5, SEMA7A, C12orf43, CBY1, RAB1B, BICRAL, CCT8, AXIN2, BTN2A2, COL9A2, GNPDA1, OLMALINC, HGD,
CAP2, SNAP23, NMD3, ADPRS, FMO4, RARS2, MAP3K13, HSPBAP1, CAMK2A, LZTR1, ACBD7, MRPL11, UTP6, ALG1L2, RBMXL1, SPAG7, TFDP2, UBXN1, USP48, TBPL1, UBAP1, CRACD, SMIM13, IQCB1, TNFRSF19,
LOC100129550, MED28, PRKCD, NELFB, MAST4, ANKS1A, LY75-CD302, PPP2R5B, CSRNP2, DCTN2, CLDND1, MAGOH, CD302, USP2, TPST2, CCP110, NKAPD1, CENPQ, MTRFR, RBM18

Gene list: SNU-668
cell line derived from stomach (Cancer Cell Line Encyclopedia)
